# trans-synaptic protein complex

Organism: Rattus norvegicus
Source: Gene Ontology annotations
Aspect: cellular component
Evidence codes: IBA biological aspect of ancestor; IEA electronic annotation; ISO sequence orthology

A protein complex that spans the synaptic cleft and has parts in both the pre- and post-synaptic membranes.

Genes annotated directly (3):
- Nrxn1 (neurexin 1): part of, IBA; ISO
- Nrxn2 (neurexin 2): part of, IBA
- Nrxn3 (neurexin 3): part of, IBA; ISO

Genes annotated directly: part of, ISO (4):
Egflam, Adam22, Grid2, Adam23

Genes annotated directly: part of, IEA; ISO (4):
Cbln2, Cbln1, Grid1, Lgi1

Identifier: GO:0098820
Parent terms: is a protein-containing complex
